Set: TG(18:1(11Z)/22:5(4Z,7Z,10Z,13Z,16Z)/20:3(5Z,8Z,11Z))
Species: Homo sapiens
Database: Harmonizome dataset HMDB Metabolites of Enzymes
Link: http://www.hmdb.ca/metabolites/HMDB49537
Set type: metabolite
Association: protein-metabolite associations by manual literature curation
Measurement: association by literature curation

Genes (34):
- APOA1 (apolipoprotein A1)
- APOA4 (apolipoprotein A4)
- APOA5 (apolipoprotein A5)
- APOB (apolipoprotein B)
- APOC3 (apolipoprotein C3)
- APOE (apolipoprotein E)
- CD36 (CD36 molecule (CD36 blood group))
- CEL (carboxyl ester lipase)
- CES1 (carboxylesterase 1)
- CETP (cholesteryl ester transfer protein)
- CPT1A (carnitine palmitoyltransferase 1A)
- CPT1B (carnitine palmitoyltransferase 1B)
- CPT2 (carnitine palmitoyltransferase 2)
- DGAT1 (diacylglycerol O-acyltransferase 1)
- DGAT2 (diacylglycerol O-acyltransferase 2)
- LIPA (lipase A, lysosomal acid type)
- LIPC (lipase C, hepatic type)
- LIPE (lipase E, hormone sensitive type)
- LIPF (lipase F, gastric type)
- LIPG (lipase G, endothelial type)
- LPL (lipoprotein lipase)
- MGLL (monoglyceride lipase)
- MOGAT1 (monoacylglycerol O-acyltransferase 1)
- MOGAT2 (monoacylglycerol O-acyltransferase 2)
- MOGAT3 (monoacylglycerol O-acyltransferase 3)
- MTTP (microsomal triglyceride transfer protein)
- P4HB (prolyl 4-hydroxylase subunit beta)
- PLB1 (phospholipase B1)
- PNLIP (pancreatic lipase)
- PNLIPRP1 (pancreatic lipase related protein 1)
- PNLIPRP2 (pancreatic lipase related protein 2 (gene/pseudogene))
- PNPLA3 (patatin like domain 3, 1-acylglycerol-3-phosphate O-acyltransferase)
- PNPLA4 (patatin like domain 4, phospholipase and triacylglycerol lipase)
- SLC27A1 (solute carrier family 27 member 1)
